# Autonomic neuropathy

Organism: Homo sapiens
Source: Enrichr library DisGeNET
Set type: genes associated with a disease
Resource: https://www.disgenet.org

Genes (14):
ALB, DNMT1, DST, ELP1, FLVCR1, GSTK1, HPGDS, KIF1A, NGF, PRNP, RETREG1, SLCO6A1, TCF7L2, TTR
